Organism: Homo sapiens
Source: Enrichr
Each entry lists genes associated with a disease.

## Hemiballismus
Genes: PDE10A, PPP1R1B, OPRM1, HTR2A, DRD2, CP, PDYN

## Adams-Oliver Syndrome
Genes: DOCK6, NOTCH1, ARHGAP31, EOGT, DLL4, RBPJ

## Cystinuria
Genes: PPM1B, PREPL, SLC7A9, SLC3A1, CAMKMT

## Fabry Disease
Genes: GLB1, RPL36A-HNRNPH2, NAGA, AGA, GLA

## Hereditary Retinal Dystrophy
Genes: WHRN, PANK2, ARL2BP, CDH23, PCDH15, MYO7A, USH1G, USH1C

## Delayed Menarche
Genes: GHR, FSHB, PTPN11, PHIP, STUB1, SLC25A13

## Histiocytosis Haematophagic
Genes: UNC13D, SLC7A7, STXBP2, RAB27A, PRF1, HAVCR2, STX11

## Heterotaxy, Visceral
Genes: CFAP53, ZIC3, PKD1L1, NODAL, ACVR2B, CFC1, MMP21

## Corticobasal Degeneration
Genes: MAPT-AS1, LINC02210, SPPL2C, MOBP, SOS1, LINC02210-CRHR1

## Progeria
Genes: LMNA, PYCR1, SPRTN, ANK3, ZMPSTE24

## Histiocytoid Cardiomyopathy
Genes: COX7B, NDUFB11, MT-ATP8, MT-ATP6, HCCS, MT-CYB

## Porphyria
Genes: ALAD, HMBS, ALAS1, HFE, PPOX

## Glucocorticoid Deficiency
Genes: MC2R, NNT, ABCA1, MRAP-AS1, TXNRD2, STAR, MRAP

## Hydranencephaly
Genes: TBX15, NDE1, WDR81, GPKOW, FLVCR2, PHGDH, CEP55, SNRPB

## Thyroid Dyshormonogenesis
Genes: DUOX2, IYD, TG, TPO, DUOXA2, SLC5A5

## Angioedema
Genes: GRK6, C1S, F12, SERPING1, PLG, KNG1

## Hyperkeratosis Pilaris
Genes: RIT1, MAP2K1, BRAF, SOS2, ARID1B

## Spondylocostal Dysostosis
Genes: RIPPLY2, LFNG, MESP2, HES7, TBX6, DLL3

## Hyperphenylalaninemia
Genes: QDPR, GCH1, PAH, DNAJC12, PCBD1, PTS

## Rachitic Rosary
Genes: CYP27B1, CYP2R1, ALPL, CTNS, PHEX

## Congenital Absent Nipple
Genes: EDA, PTPRF, CDH11, TWIST2, SLC25A24, FIG4, TP63

## Insulinoma
Genes: CDKN2C, CDKN1B, CDKN1A, CDKN2B, MEN1

## Multiple Endocrine Neoplasia
Genes: RET, CDKN2C, CDKN1B, CDKN1A, CDKN2B, MEN1

## Hyperprolactinemia
Genes: PRLR, LHB, GAD1, PRL, DRD2, GNRH1

## Cartilage Diseases
Genes: NPPC, COL2A1, EDN1, COL11A2, FGF14, GATA2

## Bone Neoplasms
Genes: NCOA3, BAP1, MMP2, PLAU, PLOD2, MMP9, TGFBR2, PTGS2

## Hypohidrotic Ectodermal Dysplasia, X-Linked
Genes: EDA, KDF1, EDARADD, TRAF6, EDA2R, EDAR

## Intussusception
Genes: STK11, PDGFRA, GREM1, PTEN, ARID1B, BMPR1A

## Vision Disability
Genes: TSEN34, ATXN7, TTPA, TSEN2, CLN6, TSEN54

## Hypokalemic Periodic Paralysis
Genes: KCNE3, CACNA1S, KCNJ18, ATP1A2, SCN4A, KCNJ2

## Splanchnic Vein Thrombosis
Genes: PRSS2, CPA1, PRSS1, CASR, SPINK1, CTRC, CFTR

## Premature Adrenarche
Genes: SLC35A2, POR, GNPTAB, HSD3B2, CYP11B1, ALG1

## Retinal Vein Occlusion
Genes: SERPINC1, ITGA2, CYP1B1, MYOC, LOXL1, F5, VEGFA

## Craniopharyngioma
Genes: APC, CTNNB1, BRAF, IGF2, H19

## Hypoplasia Of Lower Limb
Genes: NOG, CHUK, TRIP11, SHOX, FGFR3, PAPSS2

## Repetitive Compulsive Behavior
Genes: MECP2, GRN, DEAF1, NAGLU, AUTS2, DNAJC19

## Hypoplasia Of The Olfactory Bulb
Genes: SMCHD1, TUBB3, POLR2F, SOX10, ZSWIM6

## Erythroleukemia
Genes: NPM1, RB1, NUP98, FLT3, KMT2A, DDX41, HOXB9, TP53

## Choroidal Melanoma
Genes: DDR2, BAP1, CYSLTR2, GNA11, GNAQ, LDLRAD4, SF3B1

## Laryngeal Hypoplasia
Genes: SF3B4, PRRX1, INTU, CHD7, HYLS1, KRAS, FOXP4


Collection: GeDiPNet 2023
